Pathway: threonine degradation
Species: Homo sapiens
Database: HumanCyc, ConsensusPathDB

Genes (6):
- DBT (dihydrolipoamide branched chain transacylase E2)
- BCKDHA (branched chain keto acid dehydrogenase E1 subunit alpha)
- SDSL (serine dehydratase like)
- DLD (dihydrolipoamide dehydrogenase)
- BCKDHB (branched chain keto acid dehydrogenase E1 subunit beta)
- SDS (serine dehydratase)
